Organism: Homo sapiens
Source: Enrichr library Virus-Host PPI P-HIPSTer 2020
Set type: human proteins that interact, or are predicted to interact, with a virus or viral protein
Resource: http://phipster.org/

Genes (48):
- ARHGEF11 (Rho guanine nucleotide exchange factor 11)
- ARHGEF4 (Rho guanine nucleotide exchange factor 4)
- ARRB2 (arrestin beta 2)
- BAG3 (BAG cochaperone 3)
- BRCA1 (BRCA1 DNA repair associated)
- CD8A (CD8 subunit alpha)
- CDK2 (cyclin dependent kinase 2)
- DAAM1 (dishevelled associated activator of morphogenesis 1)
- DIAPH1 (diaphanous related formin 1)
- EGFR (epidermal growth factor receptor)
- ELAVL1 (ELAV like RNA binding protein 1)
- ENAH (ENAH actin regulator)
- EP300 (EP300 lysine acetyltransferase)
- ESR1 (estrogen receptor 1)
- EVL (Enah/Vasp-like)
- EZR (ezrin)
- FASLG (Fas ligand)
- FBXO11 (F-box protein 11)
- FMNL1 (formin like 1)
- FN1 (fibronectin 1)
- GRB2 (growth factor receptor bound protein 2)
- GSK3B (glycogen synthase kinase 3 beta)
- HSP90AA1 (heat shock protein 90 alpha family class A member 1)
- HSP90AB1 (heat shock protein 90 alpha family class B member 1)
- HSPA5 (heat shock protein family A (Hsp70) member 5)
- ITGA4 (integrin subunit alpha 4)
- LILRB1 (leukocyte immunoglobulin like receptor B1)
- MEX3C (mex-3 RNA binding family member C)
- MSN (moesin)
- NPM1 (nucleophosmin 1)
- PDE4D (phosphodiesterase 4D)
- PFAS (phosphoribosylformylglycinamidine synthase)
- RAPH1 (Ras association (RalGDS/AF-6) and pleckstrin homology domains 1)
- RBM15 (RNA binding motif protein 15)
- SIRT1 (sirtuin 1)
- SNRPE (small nuclear ribonucleoprotein polypeptide E)
- SQSTM1 (sequestosome 1)
- SRC (SRC proto-oncogene, non-receptor tyrosine kinase)
- SRPK2 (SRSF protein kinase 2)
- STAT1 (signal transducer and activator of transcription 1)
- STAT3 (signal transducer and activator of transcription 3)
- SUMO2 (small ubiquitin like modifier 2)
- TARS1 (threonyl-tRNA synthetase 1)
- TP53 (tumor protein p53)
- TRIB3 (tribbles pseudokinase 3)
- VCAM1 (vascular cell adhesion molecule 1)
- WASF1 (WASP family member 1)
- YLPM1 (YLP motif containing 1)

Set: Norovirus Hu/Norwalk/10074/2009/VNM protein p48 (gene: POL)
